Organism: Homo sapiens
Source: Harmonizome dataset GAD Gene-Disease Associations
Set type: disease
Association: gene-disease associations curated from genetic association studies
Measurement: genetic association by data aggregation from genome-wide association and other genetic association studies

Genes (12):
BTNL2 ESR1 HLA-DQA2 HLA-DQB1 IL10 IL1A IL1B IL1RN PARD3B PLA2G4A PTGS2 TNF

Gene list: knee osteoarthritis
